Structure: R9stL
Species: Caenorhabditis elegans
Database: WormBase anatomy annotations
Description: Post-embryonic cell of pedigree TL.appapapp, male sensory rays, structural cell.
Identifier: WBbt:0003964
Synonyms: TL.appapapp
Parent terms: is a post-embryonic cell; is a ray structural cell; part of ray 9 left

Genes expressed here (11):
- ram-5 (ZP domain-containing protein): WBPaper00004197
- ceh-13 (Homeobox protein ceh-13): WBPaper00005911
- chn-1 (E3 ubiquitin-protein ligase CHIP): uncertain, WBPaper00006537
- eff-1 (Protein kinase domain-containing protein): uncertain, WBPaper00005122
- srd-1 (Serpentine receptor class delta-1): WBPaper00002314
- smp-2 (Sema domain-containing protein): uncertain, WBPaper00005258
- unc-130 (Forkhead box protein unc-130): WBPaper00004380
- mab-7 (Protein male abnormal 7): WBPaper00031131
- hsp-43 (SHSP domain-containing protein): uncertain, WBPaper00004387
- sin-3 (Paired amphipathic helix protein sin-3): WBPaper00029394
- rcan-1 (Calcipressin-like protein): uncertain, WBPaper00005829

Genes expressed here: uncertain, WBPaper00013489 (13):
- cwp-3 (Coexpressed With Polycystins)
- ces-2 (Transcription factor ces-2)
- ceh-48 (One cut domain family member)
- cwp-1 (uncharacterized protein)
- srw-140 (G-protein coupled receptors family 1 profile domain-containing protein)
- aptf-4 (Transcription factor aptf-4)
- cwp-2 (uncharacterized protein)
- AH6.3 (uncharacterized protein)
- twk-9 (Potassium channel domain-containing protein;TWiK family of potassium channels protein 9)
- hlh-10 (Helix-loop-helix protein 10)
- tbb-4 (Tubulin beta-4 chain)
- cwp-4 (Coexpressed With Polycystins)
- egl-46 (Transcription factor egl-46)
